Organism: Mus musculus
Source: MSigDB 2026.2.Mm, Mammalian Phenotype Ontology

Members (19):
- Tfap2a (transcription factor AP-2, alpha)
- Fgfrl1 (fibroblast growth factor receptor-like 1)
- Zfpm2 (zinc finger protein, multitype 2)
- Myh10 (myosin, heavy polypeptide 10, non-muscle)
- Megf8 (multiple EGF-like-domains 8)
- Ackr3 (atypical chemokine receptor 3)
- Hey2 (hairy/enhancer-of-split related with YRPW motif 2)
- Dnah11 (dynein, axonemal, heavy chain 11)
- Gata4 (GATA binding protein 4)
- Galnt1 (polypeptide N-acetylgalactosaminyltransferase 1)
- Cplane1 (ciliogenesis and planar polarity effector 1)
- Gja1 (gap junction protein, alpha 1)
- Hhex (hematopoietically expressed homeobox)
- Ntf3 (neurotrophin 3)
- Ntrk3 (neurotrophic tyrosine kinase, receptor, type 3)
- Adam19 (ADAM metallopeptidase domain 19)
- Phc1 (polyhomeotic 1)
- Trip11 (thyroid hormone receptor interactor 11)
- Hbegf (heparin-binding EGF-like growth factor)

Gene list: MP_HEART_RIGHT_VENTRICLE_OUTFLOW_TRACT_STENOSIS
abnormal narrowing or constriction of part of the anteriosuperior, smooth-walled portion of the cavity of the right ventricle, beginning at the supraventricular crest and terminating in the pulmonary trunk
Exact source: MP:0010449
